Organism: Homo sapiens
Source: ChEA3 tissue library, fibroblast
Content: genes co-expressed with the factor in samples of this tissue

Co-expressed genes (300):
SPIN2A, RP11-82H13.2, MSI2, RPL21P104, PROX2, RP11-69M1.4, SMARCE1P2, RP13-585F24.1, ZMYND8, GAPDHP47, MBOAT2, RP11-288G3.3, MTND4P6, TVP23A, CEP170P1, CCDC163, RP3-522P13.1, HSPD1P2, DDX41, KCNV1, SIGLEC14, KRTAP5-4, SEC31B, POLR2I, CHRNB4,
LHCGR, EIF2S2P5, EXD1, SARDH, ANKUB1, MYO3B, RORB, HSPD1P1, RP4-583P15.15, INAVA, GGT7, KCNJ5, SLC22A9, DERA, FRMD8, SIGLEC15, KCNRG, CPSF3, RP11-26H16.1, DNAJC19P9, IQCE, RP11-819M15.2, ADIPOQ, TATDN3, NDUFB4P11,
AKT2, CDHR3, TM4SF19, PROM2, RPL21P119, MEX3B, RPL30P11, KCTD2, DDB2, RAB7B, CAPNS1, RAB29, RP11-267J23.1, RP11-118F2.2, KATNAL1, LRRC8E, PIGL, RP11-507E23.1, ACTMAP, ZNF275, ZNF382, CIRSR, NACC2, TAB3, GPR75-ASB3,
RPL12P2, RP11-248J23.5, HLA-DQB1, SEMA4G, BCAS1, RAB5A, TMEM130, POLR1E, ZNF252P, TEKT2, CTC-454I21.3, TMEM80, TPK1, SUCLG1, RP11-302I18.1, TMTC4, COX7C, RPL21P131, MTMR12, PCDH11Y, PAPOLA, EIF4G3, SDCBP2, SSH2, TBL1X,
FRG1KP, CORO7, ZNF154, FAHD2CP, OLAH, RP11-439L8.2, SCN11A, TRIM14, DDX55, SFT2D3, ENPP3, FRMD1, ZNF853, ARID1B, PPP1R13B, VIPR2, CFAP68, ELOVL2, ZDHHC9, CMAS, PAQR5, TICAM1, CDCA4, ZNF641, PPHLN1,
GIPR, HSPD1P7, ZNF765, MPEG1, SIKE1, ANKRD37, PMS1, RP11-382A20.3, LRRC36, RP5-864K19.6, STRIP1, CHRNE, RPS7P11, CYP3A4, FRRS1, MOCS1, ZNF787, CD209, RAB3GAP1, RBM20, SPATA31C1, Z97634.3, GPBP1, PBLD, XKR5,
DCTN4, RP3-393E18.1, MTND4P35, MTCO1P22, PAK2, IFI27, HNRNPA3P4, SEMA4C, GSK3B, UGT8, ZBTB34, KDM4A, SLC19A4P, AP000347.4, NUCKS1P1, LRRC58, RP11-346I3.2, ZNF551, INTS8, PRELID2, GTF2H3, MCUR1, PDLIM3, INMT, HSD17B10,
MAP3K12, ADK, PRND, SHROOM2, KLHL20, RP11-172F4.2, AC073551.1, MESD, KCTD19, SYNRG, NAF1, EPB41L4B, TEDDM1, RPL26, RCOR1, TEF, SAV1, CSDE1, RGPD1, ATM, RHOQ, BTBD1, ZYG11B, SUSD1, TMEM143,
RNF144A, CAMK2N1, CDC14B, PDPR, RP11-597G23.1, VPS13B, EIF4B, ETF1, CD200, AKAP5, MBL1P, PTK2, CTCFL, PRICKLE1, UBXN7, ARFGEF3, MAP7D3, PLA2G4B, ASB1, DYNLL2, ALKBH5, LRRIQ1, IRF5, CDK19, BMI1,
TAOK1, BRD7, PRSS27, PIK3C2A, DIP2A, DENND4B, MAP2K4, PML, NVL, PCDHGA1, ATXN7L3, PIGG, MYO5C, SENP6, TPSB2, ZNF395, HTATIP2, QNG1, ZMAT2, GALNT4, USP9X, CLEC16A, TOB2, UBXN2A, MAP7D1,
G3BP2, G6PC1, DLST, ALDH3A2, QPRT, COPG2, ASTN2, BRD10, SUMF2, CNOT1, YES1, ANKRD50, ZFP91, ANKRD16, DNAJC12, PANK3, KDM5B, CTDSPL, GRIP2, GPRIN3, MAP4K1, WASHC4, EXOC5, MED15P9, TBC1D30,
NADK2, ZFYVE9, SMARCD1, ECPAS, NECTIN3, FBXO9, FBXO15, CCNY, TMEM187, NUDT12, FBXW11, TMED4, INTS10, RPL15P3, RBL2, ZBTB44, AGFG1, SLC25A26, SETDB1, ARL10, SASH1, AFG3L2, HRH4, PXDN, RALGDS

Transcription factor: ATMIN (ATM interactor)
